pi-body
Macaca mulatta, Gene Ontology annotations

A P granule that contains the PIWIL2-TDRD1 module, a set of proteins that act in the primary piRNA pathway. The pi-body corresponds to the cementing material between mitochondria found in gonocytes.

Identifier: GO:0071546
Synonyms: intermitochondrial cement
Parent terms: is a P granule
Aspect: cellular component
Evidence codes: IBA biological aspect of ancestor; IEA electronic annotation

Genes annotated directly (1):
- ASZ1 (ankyrin repeat, SAM and basic leucine zipper domain containing 1): is active in, IBA | located in, IEA

Genes annotated directly: located in, IEA (4):
- TDRD5 (tudor domain containing 5)
- TDRKH (tudor and KH domain containing)
- PIWIL2 (piwi like RNA-mediated gene silencing 2)
- TDRD1 (tudor domain containing 1)
